Organism: Candida albicans SC5314
Source: Gene Ontology annotations
Aspect: molecular function
Evidence codes: IEA electronic annotation

Genes annotated directly (2):
- CAALFM_C201230WA (uncharacterized protein): enables, IEA
- OFD1 (oxidative DNA demethylase): enables, IEA

GO term: L-ascorbic acid binding
Binding to L-ascorbic acid, (2R)-2-[(1S)-1,2-dihydroxyethyl]-4-hydroxy-5-oxo-2,5-dihydrofuran-3-olate; L-ascorbic acid is vitamin C and has co-factor and anti-oxidant activities in many species.
Identifier: GO:0031418
Synonyms: L-ascorbate binding; vitamin C binding
Parent terms: is a vitamin binding; is a carboxylic acid binding; is a monosaccharide binding; is a heterocyclic compound binding
